Absent muscle fiber dysferlin
Homo sapiens, Human Phenotype Ontology gene annotations

Immunohistochemistry shows complete lack of dysferlin protein in the muscle biopsy.

Identifier: HP:0030114
Synonyms: Absent muscle fibre dysferlin
Parent terms: is a Abnormal muscle fiber dysferlin

Genes with this phenotype in their diseases (1):
- DYSF (dysferlin): Distal myopathy with anterior tibial onset (ORPHA:178400, very frequent)
